Relations of Homo sapiens MTDH in MSigDB transcription factor motif sets, through Pathway Commons

MTDH has its expression controlled by AR; ESR1.